TG101209
Homo sapiens, Probes & Drugs

Targets (13):
- ALK (ALK receptor tyrosine kinase): biochemical pActivity 6.3
- BRD2 (bromodomain containing 2): biochemical pActivity 6.17
- BRD3 (bromodomain containing 3): biochemical pActivity 6.37
- BRD4 (bromodomain containing 4): biochemical pActivity 6.89; cellular pActivity 6.89
- BRDT (bromodomain testis associated): biochemical pActivity 6.54; cellular pActivity 6.9
- BUB1B (BUB1 mitotic checkpoint serine/threonine kinase B): biochemical pActivity 4.17
- ERN1 (endoplasmic reticulum to nucleus signaling 1): biochemical pActivity 5.46
- FLT3 (fms related receptor tyrosine kinase 3): biochemical pActivity 7.6
- JAK1 (Janus kinase 1): biochemical pActivity 9.29
- JAK2 (Janus kinase 2): biochemical pActivity 8.22
- JAK3 (Janus kinase 3): biochemical pActivity 7.78
- RET (ret proto-oncogene): biochemical pActivity 7.27
- WEE1 (WEE1 G2 checkpoint kinase): biochemical pActivity 6.9
